Organism: Homo sapiens
Source: Probes & Drugs

Targets (4):
- GRIN1 (glutamate ionotropic receptor NMDA type subunit 1): cellular pActivity 5.53
- GRIN2A (glutamate ionotropic receptor NMDA type subunit 2A): cellular pActivity 5.53
- SIGMAR1 (sigma receptor chaperone 1): agonist
- SLC6A2 (solute carrier family 6 member 2): biochemical pActivity 5.91

Compound: DIMEMORFAN
